Set: Congenital cytomegalovirus
Species: Homo sapiens
Database: Enrichr library Rare Diseases AutoRIF Gene Lists
Set type: genes associated with a disease
Resource: https://amp.pharm.mssm.edu/geneshot/

Genes (307):
ABCA4, ABO, ABR, ACR, ACVRL1, ADORA1, AFM, AFP, AGA, AHR, ALOX5, ANG, APOB, APOBEC3A, APOBEC3G, ARC, ASL, ATM, BAD, BCR, BDNF, BID, BOK, BOLL, BROX,
C2, C3, C7, CACNA1G, CASP3, CASP8, CAST, CCL17, CCL2, CCL4, CCL5, CCR2, CCR5, CCR7, CD14, CD163, CD19, CD24, CD27, CD28, CD34, CD4, CD52, CD68, CD69,
CD74, CDA, CDC25A, CDK1, CDKN1A, CDKN1B, CDKN2D, CFP, CFTR, CGAS, CHD7, CIC, CLC, COCH, COL4A1, COL4A2, COPA, COPB2, CPE, CPM, CRP, CSF2RA, CTBS, CTLA4, CTSK,
CXCL10, CXCL11, CXCL12, CXCL8, CXCL9, CXCR4, DAXX, DCC, DCD, DCT, DHPS, DICER1, DLX5, DLX6, DOCK8, DOLK, DROSHA, DUSP1, EBP, EGF, EGFR, EIF2AK2, EIF4E, EMB, EPO,
ERAS, ERG, FAM20C, FAS, FASLG, FGF2, FGFR3, FGR, FLT1, FOS, FOXO3, FOXP2, G6PD, GAL, GAN, GCA, GDA, GFAP, GFER, GH1, GH2, GJB2, GJB3, GJB6, GPR84,
GPR85, GPT, GRK1, H2AX, HCST, HDAC1, HES1, HGF, HIRA, HLA-A, HLA-B, HLA-C, HLA-DRB1, HLA-E, HLA-G, HMGA2, HMOX1, HNF1B, HP, HTT, ICAM1, ICAM3, IER3, IKBKB, IKBKE,
IL10, IL10RA, IL12A, IL12B, IL17C, IL1A, IL1B, IL2, IL2RA, IL6, IMMP2L, INA, INS, IRF7, ISG15, ITCH, ITGB2, JAG1, JAK3, KCNJ11, KCNQ1, KIR2DS3, KIT, KLHL27, KLRC2,
KLRD1, KLRK1, KY, LAG3, LAMB2, LAMP1, LCAT, LIF, LILRB1, LTA, MAG, MAL, MAP2, MAPRE1, MARCO, MBL2, MECP2, MERTK, MICA, MIF, MIP, MKI67, MMP3, MMP9, MPZ,
MRM3, MSI1, MTHFR, MTR, MVP, MYC, NES, NEUROG1, NLRP3, NMS, NMUR2, NNT, NOTCH1, NOTO, NPHS1, NPHS2, NRAS, NRL, NRP2, NSF, NUCLEOLIN, PAK1, PAX2, PAX9, PCNA,
PDF, PDGFRA, PDGFRB, PIP, PLA2G4A, PLCE1, PLN, PML, POLE, POLI, POMC, POR, PRNT, PROM1, PTAFR, PTGS2, PTS, QARS, RAB3GAP1, RAB4B, RAN, RELA, RELB, RELN, REN,
RGS16, RHO, RIDA, RMND1, RNASET2, ROR2, RPE, RPE65, S1PR2, SACS, SCD, SCT, SCTR, SHH, SLC26A4, SLC26A5, SLITRK6, SMAD3, SMAD7, SORT1, SOX1, SOX2, SRM, ST7, STAR,
STAT3, STRADA, STS, TECTA, TEK, TF, TG, TGFB1, TLR1, TLR2, TLR3, TLR4, TLR7, TLR9, TNF, TNFRSF1A, TNFSF10, TNN, TOX, TPO, TYMS, UBC, UBE3A, UCN, VCL,
VEGFC, WNT1, WNT3A, WNT5A, WT1, XBP1, ZAP70
